Dengue virus 1 Thailand/AHF 82-80/1980: curated Gene Ontology annotations
Source: UniProt-GOA
Evidence codes: ISS sequence or structural similarity

extracellular region (cellular component, GO:0005576)
- P27912 (Genome polyprotein): located in, ISS

host cell cytoplasm (cellular component, GO:0030430)
- P27912: located in, ISS

host cell endoplasmic reticulum membrane (cellular component, GO:0044167)
- P27912: located in, ISS

host cell nucleus (cellular component, GO:0042025)
- P27912: located in, ISS

virion membrane (cellular component, GO:0055036)
- P27912: located in, ISS
